Cell type: Cancer stem cell, Mesenchyme, Breast Cancer
Species: Homo sapiens
Database: CellMarker 2.0
Papers: Hydro-Seq enables contamination-free high-throughput single-cell RNA-sequencing for circulating tumor cells. Nature communications 2019 (PMID 31092822)
Tissue: Mesenchyme
Condition: Breast Cancer

Marker genes (1):
- CD44 (CD44 molecule (IN blood group)): experiment (PMID 31092822)
